N6-methyl-(d)ATP hydrolase activity
Canis lupus familiaris, Gene Ontology annotations

Catalysis of the reaction N6-methyl-(d)ATP + H2O = N6-methyl-(d)AMP + diphosphate + H+.

Identifier: GO:0106431
Parent terms: is a hydrolase activity, acting on acid anhydrides, in phosphorus-containing anhydrides
Aspect: molecular function
Evidence codes: EXP inferred from experiment; IEA electronic annotation; ISS sequence or structural similarity

Genes annotated directly (1):
- NUDT1 (nudix hydrolase 1): enables, EXP PMID:32144205; ISS; IEA
